Relations of Homo sapiens DHRSX in curated interaction databases, through Pathway Commons

DHRSX interacts with APOC1 (IntAct/BioGRID) [PMID 32296183]; APP (BioGRID) [PMID 21832049]; AQP6 (IntAct/BioGRID) [PMID 32296183]; ASPH (IntAct/BioGRID) [PMID 32296183]; ATXN1 (IntAct/BioGRID) [PMID 23275563]; CIDEB (IntAct/BioGRID) [PMID 32296183]; CMTM5 (IntAct/BioGRID) [PMID 32296183]; FADS3 (IntAct/BioGRID) [PMID 32296183]; GCNT3 (IntAct/BioGRID) [PMID 21988832]; HNRNPL (BioGRID) [PMID 28611215]; HSD17B11 (IntAct/BioGRID) [PMID 32296183]; PGRMC2 (IntAct/BioGRID) [PMID 32296183]; PIGP (IntAct/BioGRID) [PMID 32296183]; RETREG3 (IntAct/BioGRID) [PMID 32296183]; RUSF1 (IntAct/BioGRID) [PMID 32296183]; TLCD4 (IntAct/BioGRID) [PMID 32296183]; TMEM143 (IntAct/BioGRID) [PMID 32296183]; TMEM14B (IntAct/BioGRID) [PMID 32296183]; TMEM31 (BioGRID) [PMID 32296183]; TMEM86B (IntAct/BioGRID) [PMID 32296183]; ZBED1 (IntAct/BioGRID) [PMID 26186194, 28514442, 33961781]; ZDHHC15 (IntAct/BioGRID) [PMID 32296183].